KLHL13 (Homo sapiens): relations recorded in MSigDB transcription factor motif sets

KLHL13 has its expression controlled by ALX1; FOXN1; FOXO4; IRF1; IRF8; JUN; PAX8; POU1F1; POU2F1; POU3F1; RXRA; SOX5; SOX9; SRY; STAT5A; STAT6; TCF3; TRAF4.